# Cerebellar Hypoplasia

Organism: Homo sapiens
Source: DisGeNET, curated associations
Class: Congenital Abnormality

Associated genes (5):
- VLDLR (very low density lipoprotein receptor): score 0.41; GENOMICS_ENGLAND; 2 papers
- MAB21L1 (mab-21 like 1): score 0.40; GENOMICS_ENGLAND; 1 papers
- ATAD3A (ATPase family AAA domain containing 3A): score 0.31; GENOMICS_ENGLAND; 1 papers
- NMNAT2 (nicotinamide nucleotide adenylyltransferase 2): score 0.30; GENOMICS_ENGLAND; 2 papers
- PIGU (phosphatidylinositol glycan anchor biosynthesis class U): score 0.30; GENOMICS_ENGLAND; 1 papers

UMLS: C0266470
